Organism: Homo sapiens
Source: Enrichr library DisGeNET
Set type: genes associated with a disease
Resource: https://www.disgenet.org

Genes (13):
ACE, GJA1, GJA5, KCNA5, KCND3, KCNE3, KCNN3, KCNQ1, LMNA, SCN3B, SCN5A, TBX5, TGFB1

Gene list: Lone atrial fibrillation
